# lysosomal lumen

Organism: Homo sapiens
Source: Gene Ontology annotations
Aspect: cellular component
Evidence codes: EXP inferred from experiment; IBA biological aspect of ancestor; IDA direct assay; IEA electronic annotation; ISS sequence or structural similarity; NAS non-traceable author statement; TAS traceable author statement

The volume enclosed within the lysosomal membrane.

Genes annotated directly (28):
- NSG2 (neuronal vesicle trafficking associated 2): located in, ISS; IEA
- SNRNP70 (small nuclear ribonucleoprotein U1 subunit 70): located in, IDA (part of lymphocyte) PMID:25719862
- NEU4 (neuraminidase 4): located in, EXP PMID:15213228; TAS
- NSG1 (neuronal vesicle trafficking associated 1): located in, ISS; IEA
- EPDR1 (ependymin related 1): located in, EXP PMID:30729188; IEA
- HSP90AA1 (heat shock protein 90 alpha family class A member 1): located in, TAS PMID:25719862
- NPC2 (NPC intracellular cholesterol transporter 2): is active in, IDA PMID:25339683 | located in, TAS
- NAGLU (N-acetyl-alpha-glucosaminidase): is active in, IEA | located in, TAS
- HEXA (hexosaminidase subunit alpha): located in, NAS PMID:6458607; TAS; IEA
- SGSH (N-sulfoglucosamine sulfohydrolase): is active in, IEA | located in, TAS
- ACP2 (acid phosphatase 2, lysosomal): located in, IDA PMID:2684640; IEA
- PLBD2 (phospholipase B domain containing 2): located in, EXP PMID:17105447; IEA
- LGMN (legumain): is active in, IDA PMID:9872320; IBA | located in, TAS
- HSPA8 (heat shock protein family A (Hsp70) member 8): located in, TAS PMID:25719862
- SCARB2 (scavenger receptor class B member 2): located in, IEA; ISS PMID:18022370
- RNASET2 (ribonuclease T2): is active in, IDA PMID:16620762 | located in, IEA
- GBA1 (glucosylceramidase beta 1): located in, IEA; ISS PMID:18022370
- MAN2B2 (mannosidase alpha class 2B member 2): is active in, IDA PMID:16115860 | located in, TAS
- MAN2B1 (mannosidase alpha class 2B member 1): located in, IDA PMID:21505070; IDA PMID:26048034; TAS; IEA
- PLD3 (phospholipase D family member 3): is active in, IDA PMID:29386126 | located in, EXP PMID:30312375; IEA
- HEXB (hexosaminidase subunit beta): located in, NAS PMID:6458607; TAS; IEA
- GUSB (glucuronidase beta): is active in, IEA | located in, TAS
- HGSNAT (heparan-alpha-glucosaminide N-acetyltransferase): is active in, IEA
- FASLG (Fas ligand): located in, IEA
- LAMP2 (lysosome associated membrane protein 2): located in, TAS (part of regulation of chaperone-mediated autophagy) PMID:20176123
- PDGFRB (platelet derived growth factor receptor beta): located in, IEA
- CD1E (CD1e molecule): located in, IEA
- IDS (iduronate 2-sulfatase): is active in, IEA | located in, TAS; IEA

Genes annotated directly: located in, TAS (56):
- GM2A (ganglioside GM2 activator)
- CTSL (cathepsin L)
- DCN (decorin)
- ARSB (arylsulfatase B)
- GALNS (galactosamine (N-acetyl)-6-sulfatase)
- NAAA (N-acylethanolamine acid amidase)
- CTSS (cathepsin S)
- GC (GC vitamin D binding protein)
- OGN (osteoglycin)
- SMPD1 (sphingomyelin phosphodiesterase 1)
- GNS (glucosamine (N-acetyl)-6-sulfatase)
- GALC (galactosylceramidase)
- SDC2 (syndecan 2)
- APOB (apolipoprotein B)
- LUM (lumican)
- CSPG5 (chondroitin sulfate proteoglycan 5)
- CTSV (cathepsin V)
- SDC1 (syndecan 1)
- CTSF (cathepsin F)
- SDC3 (syndecan 3)
- GAA (alpha glucosidase)
- CHID1 (chitinase domain containing 1)
- CBLIF (cobalamin binding intrinsic factor)
- HSPG2 (heparan sulfate proteoglycan 2)
- CTSK (cathepsin K)
- SERPINB13 (serpin family B member 13)
- TPP1 (tripeptidyl peptidase 1)
- ARSA (arylsulfatase A)
- ATP13A2 (ATPase cation transporting 13A2)
- CD74 (CD74 molecule)
- PSAP (prosaposin)
- SDC4 (syndecan 4)
- IFI30 (IFI30 lysosomal thiol reductase)
- GLB1 (galactosidase beta 1)
- MANBA (mannosidase beta)
- FUCA1 (alpha-L-fucosidase 1)
- CUBN (cubilin)
- CTSD (cathepsin D)
- AGRN (agrin)
- LIPA (lipase A, lysosomal acid type)
- CSF3 (colony stimulating factor 3)
- TCN2 (transcobalamin 2)
- PPT1 (palmitoyl-protein thioesterase 1)
- HYAL4 (hyaluronidase 4)
- PPT2 (palmitoyl-protein thioesterase 2)
- TXNDC5 (thioredoxin domain containing 5)
- HPSE (heparanase)
- GLA (galactosidase alpha)
- GYG1 (glycogenin 1)
- BGN (biglycan)
- ASAH1 (N-acylsphingosine amidohydrolase 1)
- HYAL1 (hyaluronidase 1)
- CTSA (cathepsin A)
- CSPG4 (chondroitin sulfate proteoglycan 4)
- OMD (osteomodulin)
- FMOD (fibromodulin)

Genes annotated directly: located in, TAS; IEA (14):
ACAN BCAN GPC1 GPC2 GPC3 GPC4 GPC5 GPC6 IDUA KERA NCAN NEU1 PRELP VCAN

Complexes and other annotated entities (3):
- Beta-hexosaminidase A complex: located in, NAS PMID:6458607
- Beta-hexosaminidase B complex: located in, NAS PMID:6458607
- Beta-hexosaminidase S complex: located in, NAS PMID:6458607

Further genes annotated to more specific terms (2):
SPACA7 CTSB

Identifier: GO:0043202
Parent terms: is a vacuolar lumen; part of lysosome
Child terms with annotated genes: endolysosome lumen (10); acrosomal lumen (1)
